microRNA set: GO0005791 rough endoplasmic reticulum
Species: Homo sapiens
Database: miEAA, miRWalk GO mature

microRNAs (44):
hsa-miR-941, hsa-miR-155-5p, hsa-miR-335-5p, hsa-miR-122-5p, hsa-miR-146a-5p, hsa-miR-1-3p, hsa-miR-181a-5p, hsa-miR-34a-5p, hsa-miR-19a-3p, hsa-miR-99b-3p, hsa-miR-375-3p, hsa-miR-7-5p, hsa-miR-877-5p, hsa-miR-30a-5p, hsa-miR-183-5p, hsa-miR-132-3p, hsa-miR-193b-3p, hsa-miR-224-5p, hsa-miR-192-5p, hsa-miR-137-3p, hsa-miR-103a-3p, hsa-miR-204-5p, hsa-miR-215-5p, hsa-miR-151a-5p, hsa-miR-20a-5p,
hsa-miR-484, hsa-miR-128-3p, hsa-miR-744-5p, hsa-miR-135b-5p, hsa-miR-451a, hsa-miR-148b-3p, hsa-miR-340-5p, hsa-miR-27a-3p, hsa-miR-222-3p, hsa-miR-26b-5p, hsa-miR-92a-3p, hsa-miR-93-5p, hsa-let-7b-5p, hsa-miR-124-3p, hsa-miR-769-5p, hsa-miR-30e-5p, hsa-miR-32-5p, hsa-miR-562, hsa-miR-16-5p
